Organism: Homo sapiens
Source: Harmonizome dataset GO Molecular Function Annotations 2023
Set type: molecular function
Association: gene-molecular function associations from curated gene annotations
Measurement: association by literature curation

Genes (7):
- CORO1A (coronin 1A)
- MYBPC3 (myosin binding protein C3)
- MYL2 (myosin light chain 2)
- MYL3 (myosin light chain 3)
- MYL4 (myosin light chain 4)
- NKD2 (NKD inhibitor of Wnt signaling pathway 2)
- SPTBN5 (spectrin beta, non-erythrocytic 5)

Set: myosin heavy chain binding
Interacting selectively and non-covalently with a heavy chain of a myosin complex. (Gene Ontology, GO_0032036)
Link: http://amigo.geneontology.org/amigo/term/GO:0032036
